# pancreatic acinar cell

Organism: Danio rerio
Source: ZFIN single-gene phenotypes, by affected structure or process
Aspect: zebrafish anatomy

A secretory cell found in pancreatic acini that secretes digestive enzymes and mucins. This cell is a typical zymogenic cell, has a basal nucleus and basophilic cytoplasm consisting of regular arrays of granular endoplasmic reticulum with mitochondria and dense secretory granules.

Genes whose perturbation gives this phenotype (5):
- cdipt (CDP-diacylglycerol--inositol 3-phosphatidyltransferase (phosphatidylinositol synthase)): (endoplasmic reticulum lumen distended) cdipt<hi559Tg/hi559Tg> ZDB-PUB-131119-18
- cftr (CF transmembrane conductance regulator): (decreased amount) cftr<pd1049/pd1049>; gz15Tg ZDB-PUB-150117-5; (decreased amount) cftr<pd1049/pd1049>; gz15Tg; m1018Tg ZDB-PUB-150117-5
- ltv1 (LTV1 ribosome biogenesis factor): (decreased distribution) ltv1<swu54/swu54> (TU) ZDB-PUB-211026-10
- npc2.1 (NPC intracellular cholesterol transporter 2, tandem duplicate 1): (cholesterol increased amount) npc2.1<waw302/waw302> (TL) ZDB-PUB-210515-9; (zymogen granule absent) npc2.1<waw302/waw302> (TL) ZDB-PUB-210515-9; (inclusion body increased amount) npc2.1<waw302/waw302> (TL) ZDB-PUB-210515-9
- pdx1 (pancreatic and duodenal homeobox 1): (absent) pdx1<sa280/sa280> ZDB-PUB-150919-1

Identifier: ZFA:0005739
Parent terms: is a anatomical entity; is a acinar cell; part of pancreatic acinar gland
